Organism: Homo sapiens
Source: Harmonizome dataset HMDB Metabolites of Enzymes
Set type: metabolite
Association: protein-metabolite associations by manual literature curation
Measurement: association by literature curation

Genes (34):
- CD36 (CD36 molecule (CD36 blood group))
- P4HB (prolyl 4-hydroxylase subunit beta)
- SLC27A1 (solute carrier family 27 member 1)
- APOA5 (apolipoprotein A5)
- CES1 (carboxylesterase 1)
- CETP (cholesteryl ester transfer protein)
- DGAT1 (diacylglycerol O-acyltransferase 1)
- PNLIPRP2 (pancreatic lipase related protein 2 (gene/pseudogene))
- PNPLA3 (patatin like domain 3, 1-acylglycerol-3-phosphate O-acyltransferase)
- MGLL (monoglyceride lipase)
- PNLIP (pancreatic lipase)
- CPT2 (carnitine palmitoyltransferase 2)
- MOGAT1 (monoacylglycerol O-acyltransferase 1)
- APOE (apolipoprotein E)
- CPT1B (carnitine palmitoyltransferase 1B)
- MOGAT3 (monoacylglycerol O-acyltransferase 3)
- DGAT2 (diacylglycerol O-acyltransferase 2)
- PNPLA4 (patatin like domain 4, phospholipase and triacylglycerol lipase)
- MTTP (microsomal triglyceride transfer protein)
- APOA1 (apolipoprotein A1)
- APOC3 (apolipoprotein C3)
- MOGAT2 (monoacylglycerol O-acyltransferase 2)
- LIPF (lipase F, gastric type)
- LIPC (lipase C, hepatic type)
- PLB1 (phospholipase B1)
- APOB (apolipoprotein B)
- APOA4 (apolipoprotein A4)
- LIPG (lipase G, endothelial type)
- LIPA (lipase A, lysosomal acid type)
- CEL (carboxyl ester lipase)
- PNLIPRP1 (pancreatic lipase related protein 1)
- CPT1A (carnitine palmitoyltransferase 1A)
- LIPE (lipase E, hormone sensitive type)
- LPL (lipoprotein lipase)

Gene set: TG(22:0/18:3(6Z,9Z,12Z)/20:4(8Z,11Z,14Z,17Z))
Link: http://www.hmdb.ca/metabolites/HMDB46676
